# PMC3102668-pone.0019774.s021.xls-LR6 Vs LR5-down Regulation-Pig Gene Symbol

Organism: Homo sapiens
Source: Enrichr library Rummagene signatures
Set type: gene sets mined from supplementary tables of open-access papers
Resource: https://rummagene.com/

Labelled down (53):
MAGED1, EIF4E2, PTGS1, RPSA2, CDH5, BLM, RXRG, NME2, RAMP2, YWHAZ, TCF7L2, EGF, CA3, PSME2, NME1-NME2, ARPC5, MMP2, COL5A1, ADSL, GUSB, MMP14, RPS20, CYP39A1, HSP90B2P, HSP90B1,
SFRP4, RPL14, APP, RPSA, RPL22, CCL4L1, AKR1B1, BMPR1B, CD34, CCL4L2, ABCG2, VCAM1, TYK2, PTH1R, CPE, NME2P1, DCN, CXCL12, ARPC1B, CAV1, RYR3, CCL4, MEF2C, H2AZ1, NR3C1,
TPM2, SMAD1, APOE

Study: PMC3102668
